Organism: Homo sapiens
Source: Enrichr library Rare Diseases GeneRIF Gene Lists
Set type: genes associated with a disease
Resource: https://www.ncbi.nlm.nih.gov/gene/about-generif

Genes (50):
ANXA1, ANXA4, APOBEC3A, CA9, CCND1, CD274, CD44, CD82, CDKN1A, CDKN2A, CDX2, CRP, EGFR, FGA, FGB, FGG, FHIT, FOSB, FOXP3, GATA3, HABP2, HRAS, IGF1R, KIT, KRAS,
MDM2, MET, MIR223, MIR224, MIR31, MKI67, MMP1, MMP12, MYC, NOTCH1, PDCD1, PIK3CA, PPARG, PTEN, RASSF1, RB1, SLC8A1, SOX9, TERT, TGFB1, THBS1, TLR4, TP53, VEGFA, ZFP36

Set: Penile cancer adult
